ISOACTEOSIDE
Homo sapiens, Probes & Drugs

Targets (5):
- MMP12 (matrix metallopeptidase 12): biochemical pActivity 5.08
- MMP13 (matrix metallopeptidase 13): biochemical pActivity 4.96
- MMP2 (matrix metallopeptidase 2): biochemical pActivity 5.05
- MMP3 (matrix metallopeptidase 3): biochemical pActivity 4.04
- MMP9 (matrix metallopeptidase 9): biochemical pActivity 4.84
